CACNA1C
Homo sapiens, miEAA, miRTarBase mature

microRNAs (46):
hsa-miR-103a-3p hsa-miR-133a-3p hsa-miR-1343-5p hsa-miR-185-3p hsa-miR-204-5p hsa-miR-208a-3p hsa-miR-208b-3p hsa-miR-211-5p hsa-miR-2110 hsa-miR-29a-3p hsa-miR-3147 hsa-miR-3150a-3p hsa-miR-3175 hsa-miR-3938 hsa-miR-4270 hsa-miR-4283 hsa-miR-4300 hsa-miR-4425 hsa-miR-4441 hsa-miR-4487 hsa-miR-4489 hsa-miR-4492 hsa-miR-4498 hsa-miR-4505 hsa-miR-450a-2-3p
hsa-miR-4731-5p hsa-miR-4755-5p hsa-miR-4780 hsa-miR-5001-5p hsa-miR-5006-3p hsa-miR-5591-5p hsa-miR-5787 hsa-miR-623 hsa-miR-6726-5p hsa-miR-6754-5p hsa-miR-6763-5p hsa-miR-6778-5p hsa-miR-6780b-3p hsa-miR-6791-5p hsa-miR-6810-5p hsa-miR-6825-5p hsa-miR-6857-5p hsa-miR-7106-5p hsa-miR-762 hsa-miR-920 hsa-miR-939-5p
